MP_ABNORMAL_MAGNESIUM_ION_HOMEOSTASIS
Mus musculus, MSigDB 2026.2.Mm, Mammalian Phenotype Ontology

anomaly in the processes involved in the maintenance of an internal equilibrium of magnesium ions within the body or between a cell and its external environment

Exact source: MP:0011979

Members (49):
Abhd16a Akr1b1 Bbs4 Calca Casr Cdk14 Chd7 Cldn16 Cnnm2 Cnnm4 Cul3 Cxcr2 Cyb561 Dbn1 Dclk1 Dph6 Dusp26 Dynlrb2 Gmds Ifih1 Ints12 Kcne2 Kel Klhl18 Lonrf3
Nipal4 Nr0b1 Pfn1 Prkab1 Rhbdf2 S100b Scg5 Selenok Serinc3 Sgms1 Slc12a1 Slc12a3 Slc20a2 Slc2a9 Slc41a3 Stk39 Tead3 Trmt10a Trpm6 Trpm7 Trrap Wnk4 Xk Zmynd8
